(1->3)-beta-D-glucan binding (GO:0001872)
Homo sapiens, miEAA, GO Annotations indirect mature

microRNAs (32):
- hsa-miR-1273h-5p
- hsa-miR-149-3p
- hsa-miR-24-3p
- hsa-miR-30b-3p
- hsa-miR-30c-1-3p
- hsa-miR-30c-2-3p
- hsa-miR-3614-5p
- hsa-miR-3689a-3p
- hsa-miR-3689b-3p
- hsa-miR-3689c
- hsa-miR-377-5p
- hsa-miR-383-3p
- hsa-miR-4284
- hsa-miR-4537
- hsa-miR-4728-5p
- hsa-miR-4746-3p
- hsa-miR-4768-5p
- hsa-miR-4777-3p
- hsa-miR-5693
- hsa-miR-6086
- hsa-miR-6499-3p
- hsa-miR-6779-5p
- hsa-miR-6780a-5p
- hsa-miR-6785-5p
- hsa-miR-6788-5p
- hsa-miR-6799-5p
- hsa-miR-6809-3p
- hsa-miR-6833-3p
- hsa-miR-6883-5p
- hsa-miR-7106-5p
- hsa-miR-7977
- hsa-miR-887-5p
